GO term: amyloid-beta metabolic process
Species: Gallus gallus
Database: Gene Ontology annotations
Description: The chemical reactions and pathways involving amyloid-beta, a glycoprotein associated with Alzheimer's disease, and its precursor, amyloid precursor protein (APP).
Identifier: GO:0050435
Synonyms: amyloid-beta metabolism; beta-amyloid metabolic process; beta-amyloid metabolism
Parent terms: is a metabolic process
Child terms with annotated genes: amyloid-beta formation (8); amyloid-beta clearance by cellular catabolic process (5)
Aspect: biological process
Evidence codes: IBA biological aspect of ancestor; IEA electronic annotation

Genes annotated directly (3):
- IDE (insulin degrading enzyme): involved in, IBA; IEA
- BACE1 (beta-secretase 1): involved in, IBA; IEA
- BACE2 (beta-secretase 2): involved in, IBA

Further genes annotated to more specific terms (11):
LRP1 TREM2 APH1B LOC121107589 PSENEN CD36 APOA1 PSEN2 PSEN1 NCSTN LRP4
